Gene list: migraine without aura
Species: Homo sapiens
Database: Harmonizome dataset GAD Gene-Disease Associations
Description: A migraine that is characterized by migraine headaches that are not accompanied by an aura. (Human Disease Ontology, DOID_12783)
Set type: disease
Association: gene-disease associations curated from genetic association studies
Measurement: genetic association by data aggregation from genome-wide association and other genetic association studies

Genes (15):
- CACNB2 (calcium voltage-gated channel auxiliary subunit beta 2)
- IGLL1 (immunoglobulin lambda like polypeptide 1)
- KCNS3 (potassium voltage-gated channel modifier subfamily S member 3)
- KCNQ3 (potassium voltage-gated channel subfamily Q member 3)
- SCN9A (sodium voltage-gated channel alpha subunit 9)
- KCNK12 (potassium two pore domain channel subfamily K member 12)
- KCNB2 (potassium voltage-gated channel subfamily B member 2)
- LDLR (low density lipoprotein receptor)
- CLIC5 (CLIC family member 5)
- CACNA1E (calcium voltage-gated channel subunit alpha1 E)
- TNF (tumor necrosis factor)
- SCN5A (sodium voltage-gated channel alpha subunit 5)
- ATP2C2 (ATPase secretory pathway Ca2+ transporting 2)
- KCNE2 (potassium voltage-gated channel subfamily E regulatory subunit 2)
- KCNK2 (potassium two pore domain channel subfamily K member 2)
